# pre-miRNA binding (GO:0070883)

Organism: Mus musculus
Source: miEAA, GO Annotations indirect mature

microRNAs (30):
mmu-miR-125b-5p, mmu-miR-466l-3p, mmu-miR-181a-5p, mmu-miR-370-3p, mmu-miR-1195, mmu-miR-17-5p, mmu-miR-383-5p, mmu-miR-335-5p, mmu-miR-136-5p, mmu-miR-1199-5p, mmu-miR-340-5p, mmu-miR-3471, mmu-miR-3074-5p, mmu-miR-124-5p, mmu-miR-298-5p, mmu-let-7a-5p, mmu-miR-615-5p, mmu-miR-876-5p, mmu-miR-717, mmu-miR-541-5p, mmu-miR-709, mmu-miR-362-3p, mmu-miR-532-5p, mmu-let-7c-5p, mmu-miR-466q,
mmu-miR-329-3p, mmu-miR-3089-5p, mmu-miR-5126, mmu-miR-511-5p, mmu-miR-1198-5p
